MAP4K5 (mitogen-activated protein kinase kinase kinase kinase 5)
Homo sapiens, KEA3, PhosphoNetworks.rawKSI library

Content: substrates found on protein microarrays (PhosphoNetworks)

Substrates (43):
LINC00471 UBE2V1 CSRP3 HAGH CTTN ODC1 PRKAR1A EIF4A2 GTF2I SNUPN AK2 NUDT3 NCBP2 PRDX1 SMC3 HPCAL1 MRPL10 PSPC1 CBX1 NAP1L1 POP7 ARAP1 CPTP KHDC4 ZC3H7A
PPIE ACAP2 STIP1 STUB1 DOK1 PAGE4 MED28 STK16 SRXN1 CSTF2T UROS GPBP1L1 ATF6 PLG BFAR CAT HCLS1 RXRG
